Curated gene-disease associations, Comparative Toxicogenomics Database
Organism: Homo sapiens

Hypotrichosis-Lymphedema-Telangiectasia Syndrome: SOX18 (OMIM 607823)
Hypouricemia, Renal, 2: SLC2A9 (OMIM 612076)
Hypoventilation: DCTN1 (PMID 19136952)
Hypoxia, Brain: ITPR1 (PMID 17285299); ITPR2 (PMID 17285299)
ICHTHYOSIS WITH CONFETTI: KRT10 (OMIM 609165)
ICHTHYOSIS, CONGENITAL, AUTOSOMAL RECESSIVE 10: PNPLA1 (OMIM 615024)
ICHTHYOSIS, CONGENITAL, AUTOSOMAL RECESSIVE 12: CASP14 (OMIM 617320)
ICHTHYOSIS, CONGENITAL, AUTOSOMAL RECESSIVE 6: NIPAL4 (OMIM 612281)
ICHTHYOSIS, CONGENITAL, AUTOSOMAL RECESSIVE 8: LIPN (OMIM 613943)
ICHTHYOSIS, CONGENITAL, AUTOSOMAL RECESSIVE 9: CERS3 (OMIM 615023)
IMMUNE DYSREGULATION WITH AUTOIMMUNITY, IMMUNODEFICIENCY, AND LYMPHOPROLIFERATION: CTLA4 (OMIM 616100)
IMMUNODEFICIENCY 103, SUSCEPTIBILITY TO FUNGAL INFECTIONS: CARD9 (OMIM 212050)
IMMUNODEFICIENCY 110 WITH LYMPHOPROLIFERATION: STK4 (OMIM 614868)
IMMUNODEFICIENCY 11A: CARD11 (OMIM 615206)
IMMUNODEFICIENCY 12: MALT1 (OMIM 615468)
IMMUNODEFICIENCY 14A WITH LYMPHOPROLIFERATION, AUTOSOMAL DOMINANT: PIK3CD (OMIM 615513)
IMMUNODEFICIENCY 15B: IKBKB (OMIM 615592)
IMMUNODEFICIENCY 16: TNFRSF4 (OMIM 615593)
IMMUNODEFICIENCY 17: CD3G (OMIM 615607)
IMMUNODEFICIENCY 18: CD3E (OMIM 615615)
IMMUNODEFICIENCY 19, SEVERE COMBINED: CD3D (OMIM 615617)
IMMUNODEFICIENCY 20: FCGR3A (OMIM 615707)
IMMUNODEFICIENCY 21: GATA2 (OMIM 614172)
IMMUNODEFICIENCY 22: LCK (OMIM 615758)
IMMUNODEFICIENCY 23: PGM3 (OMIM 615816)
IMMUNODEFICIENCY 24: CTPS1 (OMIM 615897)
IMMUNODEFICIENCY 26 WITH OR WITHOUT NEUROLOGIC ABNORMALITIES: PRKDC (OMIM 615966)
IMMUNODEFICIENCY 27B: IFNGR1 (OMIM 615978)
IMMUNODEFICIENCY 28: IFNGR2 (OMIM 614889)
IMMUNODEFICIENCY 29: IL12B (OMIM 614890)
IMMUNODEFICIENCY 30: IL12RB1 (OMIM 614891)
IMMUNODEFICIENCY 31A: STAT1 (OMIM 614892)
IMMUNODEFICIENCY 31B: STAT1 (OMIM 613796)
IMMUNODEFICIENCY 31C: STAT1 (OMIM 614162)
IMMUNODEFICIENCY 32A: IRF8 (OMIM 614893)
IMMUNODEFICIENCY 32B: IRF8 (PMID 21524210, 27893462)
IMMUNODEFICIENCY 36 WITH LYMPHOPROLIFERATION: PIK3R1 (OMIM 616005)
IMMUNODEFICIENCY 37: BCL10 (OMIM 616098)
IMMUNODEFICIENCY 38 WITH BASAL GANGLIA CALCIFICATION: ISG15 (OMIM 616126)
IMMUNODEFICIENCY 39, SUSCEPTIBILITY TO VIRAL INFECTIONS: IRF7 (OMIM 616345)
